fibroblast growth factor receptor signaling pathway
Danio rerio, FishEnrichr library Phenotype GeneRIF

Set type: genes linked to the term through PubMed papers that mention both

Genes (20):
- aldh1a2 (aldehyde dehydrogenase 1 family, member A2)
- atoh1a (atonal bHLH transcription factor 1a)
- bmp7a (bone morphogenetic protein 7a)
- bptf (bromodomain PHD finger transcription factor)
- cnot8 (CCR4-NOT transcription complex, subunit 8)
- dlc (deltaC)
- dld (deltaD)
- fgf23 (fibroblast growth factor 23)
- fgf3 (fibroblast growth factor 3)
- fgf8a (fibroblast growth factor 8a)
- fgfr3 (fibroblast growth factor receptor 3)
- fgfr4 (fibroblast growth factor receptor 4)
- foxc1a (forkhead box C1a)
- lamb1a (laminin subunit beta 1a)
- leg1.1 (liver-enriched gene 1, tandem duplicate 1)
- leg1.2 (liver-enriched gene 1, tandem duplicate 2)
- smad2 (SMAD family member 2)
- sox9a (SRY-box transcription factor 9a)
- tfap2a (transcription factor AP-2 alpha)
- tgfb2 (transforming growth factor, beta 2)
